Organism: Candida albicans SC5314
Source: Gene Ontology annotations
Aspect: biological process
Evidence codes: IBA biological aspect of ancestor; IMP mutant phenotype

Genes annotated directly (4):
- ADE5,7 (bifunctional aminoimidazole ribotide synthase/glycinamide ribotide synthase): acts upstream of or within, IMP PMID:17600079
- CAALFM_CR06040WA (serine/threonine protein kinase): involved in, IBA
- PHO4 (phosphate-sensing transcription factor): acts upstream of or within, IMP PMID:27385340
- VMA7 (H(+)-transporting V1 sector ATPase subunit F): acts upstream of or within, IMP PMID:15870472

Further genes annotated to more specific terms (99):
- AFT2 (Aft2p)
- ALR1 (Mg(2+) transporter)
- ALS1 (adhesin factor ALS1)
- ALS3 (adhesin ALS3)
- AMO1 (Amo1p)
- ATM1 (ATP-binding cassette Fe/S cluster precursor transporter)
- CAALFM_C105010CA (PAQR-type receptor)
- CAALFM_C109780CA (putative ferric-chelate reductase)
- CAALFM_C111020WA (uncharacterized protein)
- CAALFM_C113490CA (uncharacterized protein)
- CAALFM_C202490CA (putative acid anhydride hydrolase)
- CAALFM_C203530WA (putative metalloreductase)
- CAALFM_C207010WA (uncharacterized protein)
- CAALFM_C300630WA (uncharacterized protein)
- CAALFM_C304360WA (uncharacterized protein)
- CAALFM_C406770WA (metal cation transporter)
- CAALFM_C503480CA (uncharacterized protein)
- CAALFM_C603800CA (uncharacterized protein)
- CAALFM_C700430WA (putative ferric-chelate reductase)
- CAALFM_CR00430CA (uncharacterized protein)
- CAALFM_CR03730CA (uncharacterized protein)
- CAALFM_CR06870CA (uncharacterized protein)
- CAALFM_CR07300WA (uncharacterized protein)
- CAALFM_CR10800CA (uncharacterized protein)
- CCC1 (Ccc1p)
- CCS1 (copper chaperone)
- CFL1 (Cfl1p)
- CFL11 (Cfl11p)
- CFL2 (Cfl2p)
- CFL4 (ferric/cupric-chelate reductase)
- CFL5 (ferric-chelate reductase)
- CGA1
- CNB1 (calcineurin regulatory subunit B)
- CNH1 (Cnh1p)
- CRD2 (Crd2p)
- CRP1 (Crp1p)
- CSA1 (Csa1p)
- CSA2 (Csa2p)
- CSR1 (Csr1p)
- CUP1 (Cup1p)
- CUP2 (Cup2p)
- CUP5 (H(+)-transporting V0 sector ATPase subunit c)
- DFG16 (Dfg16p)
- ENA2 (Na(+)-exporting P-type ATPase)
- ENA21 (Ena21p)
- FAB1 (1-phosphatidylinositol-3-phosphate 5-kinase)
- FET3 (ferroxidase)
- FET31 (Fet31p)
- FET33 (putative oxidoreductase)
- FET34 (ferroxidase)
- FET99 (Fet99p)
- FRE10 (Fre10p)
- FRE3 (Fre3p)
- FRE7 (Fre7p)
- FRE9 (Fre9p)
- FRP1 (Frp1p)
- FRP2 (Frp2p)
- FTR1 (high-affinity iron permease)
- GDT1 (putative ribosome biosynthesis protein)
- GPA2 (guanine nucleotide-binding protein subunit alpha)
- GRX3 (monothiol glutaredoxin)
- HMX1 (Hmx1p)
- IRF1
- IRO1 (Iro1p)
- ISU1 (iron-binding protein)
- MAC1 (Mac1p)
- MNR2 (putative Mg(2+) transporter)
- MRS4 (Fe(2+) transporter)
- NHX1 (bifunctional K:H/Na:H antiporter)
- PEP12 (SNAP receptor)
- PGA10 (Pga10p)
- PGA7 (Pga7p)
- PMA1 (H(+)-exporting P2-type ATPase)
- PMC1 (calcium-transporting ATPase)
- PMR1 (Ca(2+)/Mn(2+)-transporting P-type ATPase)
- RBT5 (Rbt5p)
- RIM101 (alkaline-responsive transcriptional regulator)
- SCO1 (Cu-binding protein)
- SEF1 (Sef1p)
- SFU1 (Sfu1p)
- SIT1 (siderophore transporter)
- SMF11
- SMF12 (divalent metal ion transporter)
- SMF13
- SMF3 (putative divalent metal ion transporter)
- SPF1 (ion-transporting P-type ATPase)
- STV1 (Stv1p)
- TFP1 (H(+)-transporting V1 sector ATPase subunit A)
- TOK1 (Tok1p)
- TRK1 (Trk1p)
- VCX1 (Vcx1p)
- VMA13 (H(+)-transporting V1 sector ATPase subunit H)
- VMA2 (H(+)-transporting V1 sector ATPase subunit B)
- VMA6
- VMA8 (H(+)-transporting V1 sector ATPase subunit D)
- VPH1 (H(+)-transporting V0 sector ATPase subunit a)
- YVC1 (Yvc1p)
- ZCF20 (Zcf20p)
- ZRC1

GO term: intracellular monoatomic cation homeostasis
A homeostatic process involved in the maintenance of a steady state level of monoatomic cations within a cell. Monatomic cations (also called simple cations) are cations consisting of exactly one atom.
Identifier: GO:0030003
Synonyms: cellular monoatomic cation homeostasis
Parent terms: is a intracellular monoatomic ion homeostasis; is a monoatomic cation homeostasis
Child terms with annotated genes: intracellular calcium ion homeostasis (14); intracellular cobalt ion homeostasis (1); intracellular copper ion homeostasis (12); intracellular iron ion homeostasis (51); intracellular zinc ion homeostasis (5); intracellular magnesium ion homeostasis (2); intracellular potassium ion homeostasis (4); intracellular manganese ion homeostasis (5); regulation of intracellular pH (16)
